Organism: Mus musculus (genes given as human orthologs)
Source: Harmonizome dataset MPO Gene-Phenotype Associations
Set type: phenotype
Association: gene-phenotype associations from phenotyping studies of knockout mice
Measurement: association by various assays depending on phenotype

Genes (26):
MAD2L2, REST, ZFX, BMP8B, DDX4, KITLG, ROR2, PIN1, NANOS3, LDB1, TIAL1, BMP4, KIT, WNT5A, MCM9, LIN28A, CTDNEP1, SMAD1, PRDM1, FANCL, BCL2L1, CXCR4, LARP7, SLX4, SMAD5,
PRDM14

Gene set: abnormal primordial germ cell morphology
any structural anomaly of a mesodermally-derived, most primitive undifferentiated sex cell, that originates in the allantois and migrates through the hindgut and into the gonadal ridge (Mammalian Phenotype Ontology, MP_0008391)
Link: http://www.informatics.jax.org/searches/Phat.cgi?id=MP:0008391
